# mitochondrial complex IV deficiency nuclear type 21

Organism: Rattus norvegicus
Source: Alliance of Genome Resources disease annotations
Evidence codes: IEA electronic annotation

A COX deficiency, benign infantile mitochondrial myopathy that has material basis in homozygous mutation in the NDUFA4 gene on chromosome 7p21.3.

Associated genes (1):
- Coxfa4 (cytochrome c oxidase associated subunit FA4): implicated via orthology, IEA based on COXFA4 (Hsa)

Identifier: DOID:0070506
Synonyms: MC4DN21; NDUFA4-RELATED CONDITION
Parent terms: is a autosomal recessive disease; is a COX deficiency, benign infantile mitochondrial myopathy
